small GTPase binding
Candida dubliniensis CD36, Gene Ontology annotations

Binding to a small monomeric GTPase.

Identifier: GO:0031267
Parent terms: is a GTPase binding
Aspect: molecular function
Evidence codes: IEA electronic annotation

Genes annotated directly: enables, IEA (12):
BNI1, BNR1, CD36_02090, CD36_07160, CD36_11570, CD36_17650, CD36_70550, CRM1, KAP120, MTR10, NMD5, RGA2
